Gene list: TUBG2
Species: Homo sapiens
Database: Harmonizome dataset NURSA Protein-Protein Interactions
Description: tubulin, gamma 2.  (NCBI Entrez Gene Database, 27175)
Link: http://www.ncbi.nlm.nih.gov/gene/27175
Set type: interacting protein
Association: protein-protein associations by co-occurrence of proteins in complexes recovered using IP-MS
Measurement: protein complex by immuno-precipitation followed by mass spectrometry

Genes (9):
TUBGCP3, TUBGCP2, NEDD1, TUBG1, TUBGCP6, TUBGCP4, TUBGCP5, MZT2B, NME7
